Organism: Pseudomonas aeruginosa PAO1
Source: Gene Ontology annotations
Aspect: molecular function
Evidence codes: IBA biological aspect of ancestor

Genes annotated directly (2):
- PA4774 (hypothetical protein): enables, IBA
- PA2842 (hypothetical protein): enables, IBA

GO term: thermospermine synthase activity
Catalysis of the reaction: S-adenosyl-L-methioninamine + spermidine = S-methyl-5'-thioadenosine + thermospermine + H+.
Identifier: GO:0010487
Parent terms: is a transferase activity, transferring alkyl or aryl (other than methyl) groups
